Organism: Homo sapiens
Source: TFLink, small-scale evidence

Targets (131):
- ACSL1 (acyl-CoA synthetase long chain family member 1): inferred by curator [TRED]; PMID 17202159
- ACSL3 (acyl-CoA synthetase long chain family member 3): chromatin immunoprecipitation assay, inferred by curator [GTRD, ReMap, TRED]; PMID 29126285, 27924024, 17202159
- AKR1C1 (aldo-keto reductase family 1 member C1): inferred by curator [TRED]; PMID 17202159
- AKR1C2 (aldo-keto reductase family 1 member C2): inferred by curator [TRED]; PMID 17202159
- AKR1C3 (aldo-keto reductase family 1 member C3): chromatin immunoprecipitation assay, inferred by curator [GTRD, TRED]; PMID 27924024, 17202159
- ALB (albumin): inferred by curator [TRED]; PMID 17202159
- ALDOC (aldolase, fructose-bisphosphate C): chromatin immunoprecipitation assay, inferred by curator [GTRD, TRED]; PMID 27924024, 17202159
- APC (APC regulator of Wnt signaling pathway): chromatin immunoprecipitation assay, inferred by curator [GTRD, TRED]; PMID 27924024, 17202159
- AR (androgen receptor): chromatin immunoprecipitation assay, inferred by curator [GTRD, TRRUST]; PMID 21387309, 29087512, 27924024
- BCHE (butyrylcholinesterase): inferred by curator [TRED]; PMID 17202159
- BDKRB1 (bradykinin receptor B1): inferred by curator [TRED, TRRUST]; PMID 17202159, 29087512, 10842322
- BFSP2 (beaded filament structural protein 2): inferred by curator [TRED]; PMID 17202159
- BUB1B (BUB1 mitotic checkpoint serine/threonine kinase B): chromatin immunoprecipitation assay, inferred by curator [GTRD, TRED]; PMID 27924024, 17202159
- CAPN6 (calpain 6): inferred by curator [TRRUST]; PMID 29087512, 21255642
- CCND1 (cyclin D1): chromatin immunoprecipitation assay, inferred by curator [GTRD, TRED, TRRUST]; PMID 17202159, 29087512, 12391146, 27924024
- CCR2 (C-C motif chemokine receptor 2): inferred by curator [TRED]; PMID 17202159
- CCR5 (C-C motif chemokine receptor 5): inferred by curator [TRED]; PMID 17202159
- CD79A (CD79a molecule): inferred by curator [TRED]; PMID 17202159
- CD79B (CD79b molecule): inferred by curator [TRED]; PMID 17202159
- CDX2 (caudal type homeobox 2): electrophoretic mobility shift assay, inferred by curator [HTRI, TRRUST]; PMID 16278805, 29087512, 22900683
- CITED1 (Cbp/p300 interacting transactivator with ED-rich tail 1): inferred by curator [TRED]; PMID 17202159
- CLC (Charcot-Leyden crystal galectin): inferred by curator [TRED]; PMID 17202159
- COPS5 (COP9 signalosome subunit 5): chromatin immunoprecipitation assay, inferred by curator [GTRD, TRED]; PMID 27924024, 17202159
- CSF2 (colony stimulating factor 2): inferred by curator [TRED]; PMID 17202159
- CXCL8 (C-X-C motif chemokine ligand 8): chromatin immunoprecipitation assay, inferred by curator [GTRD, TRED]; PMID 27924024, 17202159
- CXCR5 (C-X-C motif chemokine receptor 5): chromatin immunoprecipitation assay, electrophoretic mobility shift assay, inferred by curator [HTRI, TRED]; PMID 17202159, 14993281, 22900683
- CYP27B1 (cytochrome P450 family 27 subfamily B member 1): chromatin immunoprecipitation assay, inferred by curator [GTRD, TRED]; PMID 27924024, 17202159
- DES (desmin): inferred by curator [TRED]; PMID 17202159
- EIF4G2 (eukaryotic translation initiation factor 4 gamma 2): chromatin immunoprecipitation assay, inferred by curator [GTRD, TRED]; PMID 27924024, 17202159
- ENPP2 (ectonucleotide pyrophosphatase/phosphodiesterase 2): inferred by curator [TRED]; PMID 17202159
- ERVW-1 (endogenous retrovirus group W member 1, envelope): inferred by curator [TRED]; PMID 17202159
- ETS1 (ETS proto-oncogene 1, transcription factor): inferred by curator [TRED]; PMID 17202159
- ETS2 (ETS proto-oncogene 2, transcription factor): inferred by curator [TRED]; PMID 17202159
- EXOC3 (exocyst complex component 3): inferred by curator [TRED]; PMID 17202159
- FGF4 (fibroblast growth factor 4): inferred by curator [TRED]; PMID 17202159
- FGL2 (fibrinogen like 2): inferred by curator [TRED]; PMID 17202159
- GADD45A (growth arrest and DNA damage inducible alpha): chromatin immunoprecipitation assay, inferred by curator [GTRD, ReMap, TRED, TRRUST]; PMID 29126285, 11525640, 11420680, 27924024, 17202159, 29087512
- GATA1 (GATA binding protein 1): inferred by curator [TRRUST]; PMID 29087512, 7499351
- GCM1 (GCM transcription factor 1): inferred by curator [TRED, TRRUST]; PMID 17202159, 29087512, 11071865
- GFI1B (growth factor independent 1B transcriptional repressor): chromatin immunoprecipitation assay, inferred by curator [GTRD, TRRUST]; PMID 19965638, 29087512, 27924024
- GNRH1 (gonadotropin releasing hormone 1): inferred by curator [TRED, TRRUST]; PMID 17202159, 29087512, 15319450
- GRM5 (glutamate metabotropic receptor 5): inferred by curator [TRED]; PMID 17202159
- GTF2B (general transcription factor IIB): chromatin immunoprecipitation assay, inferred by curator [GTRD, TRED]; PMID 27924024, 17202159
- GYG1 (glycogenin 1): inferred by curator [TRED]; PMID 17202159
- H1-5 (H1.5 linker histone, cluster member): inferred by curator [FANTOM4_via_DoRothEA]; PMID 20211142, 2620829
- H2AC18;H2AC19: chromatin immunoprecipitation assay, inferred by curator [GTRD, TRED]; PMID 27924024, 17202159
- H2BC21 (H2B clustered histone 21): chromatin immunoprecipitation assay, inferred by curator [FANTOM4_via_DoRothEA, GTRD, ReMap, TRED, TRRUST]; PMID 12887926, 29126285, 10064132, 20211142, 2007132, 27924024 and 3 more
- H2BC4;H2BC6;H2BC7;H2BC8;H2BC10: chromatin immunoprecipitation assay, inferred by curator [FANTOM4_via_DoRothEA, GTRD, ReMap]; PMID 29126285, 2826468, 3677172, 20211142, 27924024, 2922260 and 1 more
- HBG1 (hemoglobin subunit gamma 1): DNase I footprinting, electrophoretic mobility shift assay, inferred by curator [HTRI, TRRUST]; PMID 2336386, 29087512, 22900683
- HCFC1 (host cell factor C1): inferred by curator [TRED]; PMID 17202159
- HDAC1 (histone deacetylase 1): inferred by curator [TRED]; PMID 17202159
- HLA-DRA (major histocompatibility complex, class II, DR alpha): chromatin immunoprecipitation assay, inferred by curator [GTRD, HTRI, TRED]; PMID 17202159, 27924024, 22900683, 15105429
- HNF1B (HNF1 homeobox B): chromatin immunoprecipitation assay, inferred by curator [GTRD, TRED]; PMID 27924024, 17202159
- HPGDS (hematopoietic prostaglandin D synthase): electrophoretic mobility shift assay, inferred by curator [HTRI, TRED, TRRUST]; PMID 10998423, 17202159, 29087512, 22900683
- ID1 (inhibitor of DNA binding 1): chromatin immunoprecipitation assay, inferred by curator [GTRD, TRRUST]; PMID 19212692, 29087512, 27924024
- IL13RA2 (interleukin 13 receptor subunit alpha 2): inferred by curator [TRED]; PMID 17202159
- IL2 (interleukin 2): inferred by curator [PAZAR, TRED, TRRUST]; PMID 9135552, 18971253, 11781715, 17202159, 29087512
- IL2RA (interleukin 2 receptor subunit alpha): inferred by curator [TRRUST]; PMID 29087512, 9135552
- IL2RB (interleukin 2 receptor subunit beta): inferred by curator [TRED]; PMID 17202159
- IL3 (interleukin 3): inferred by curator [TRED]; PMID 17202159
- IL4 (interleukin 4): inferred by curator [TRED, TRRUST]; PMID 17202159, 29087512, 11781715
- IL5 (interleukin 5): inferred by curator [TRED, TRRUST]; PMID 17202159, 29087512, 10491186
- INS (insulin): inferred by curator [TRED]; PMID 17202159
- ITGAX (integrin subunit alpha X): inferred by curator [TRED]; PMID 17202159
- IVL (involucrin): inferred by curator [TRED]; PMID 17202159
- JAG2 (jagged canonical Notch ligand 2): chromatin immunoprecipitation assay, inferred by curator [GTRD, ReMap, TRED]; PMID 29126285, 27924024, 17202159
- JUND (JunD proto-oncogene, AP-1 transcription factor subunit): inferred by curator [TRED]; PMID 17202159
- LCT (lactase): chromatin immunoprecipitation assay, electrophoretic mobility shift assay, inferred by curator [HTRI, TRRUST]; PMID 22900683, 20960210, 29087512, 16301215
- LGALS4 (galectin 4): inferred by curator [TRRUST]; PMID 29087512, 12391146
- LIFR (LIF receptor subunit alpha): chromatin immunoprecipitation assay, inferred by curator [GTRD, TRED]; PMID 27924024, 17202159
- LIPC (lipase C, hepatic type): inferred by curator [TRED]; PMID 17202159
- LPL (lipoprotein lipase): chromatin immunoprecipitation assay, inferred by curator [GTRD, TRED]; PMID 27924024, 17202159
- LYN (LYN proto-oncogene, Src family tyrosine kinase): chromatin immunoprecipitation assay, inferred by curator [GTRD, ReMap, TRED]; PMID 29126285, 27924024, 17202159
- MAD2L1 (mitotic arrest deficient 2 like 1): chromatin immunoprecipitation assay, inferred by curator [GTRD, TRRUST]; PMID 29087512, 27924024, 15563594
- MS4A2 (membrane spanning 4-domains A2): electrophoretic mobility shift assay, inferred by curator [HTRI, TRED]; PMID 12697656, 17202159, 22900683
- MTCH1 (mitochondrial carrier 1): inferred by curator [TRED]; PMID 17202159
- MYC (MYC proto-oncogene, bHLH transcription factor): chromatin immunoprecipitation assay, inferred by curator [FANTOM4_via_DoRothEA, GTRD, TRED]; PMID 2498322, 17202159, 27924024, 20211142
- NAT1 (N-acetyltransferase 1): chromatin immunoprecipitation assay, inferred by curator [GTRD, TRED]; PMID 27924024, 17202159
- NFIC (nuclear factor I C): inferred by curator [TRED]; PMID 17202159
- NIF3L1 (NGG1 interacting factor 3 like 1): inferred by curator [TRED]; PMID 17202159
- NKX2-1 (NK2 homeobox 1): inferred by curator [TRED]; PMID 17202159
- NOL3 (nucleolar protein 3): chromatin immunoprecipitation assay, inferred by curator [GTRD, TRED]; PMID 27924024, 17202159
- NOS2 (nitric oxide synthase 2): chromatin immunoprecipitation assay, electrophoretic mobility shift assay, inferred by curator [HTRI]; PMID 22900683, 19467240
- OGN (osteoglycin): inferred by curator [TRED]; PMID 17202159
- PAX5 (paired box 5): inferred by curator [TRED]; PMID 17202159
- PLAU (plasminogen activator, urokinase): inferred by curator [TRED, TRRUST]; PMID 17202159, 29087512, 10951201
- POU1F1 (POU class 1 homeobox 1): inferred by curator [TRED]; PMID 17202159
- POU2AF1 (POU class 2 homeobox associating factor 1): inferred by curator [TRED, TRRUST]; PMID 17202159, 11847120, 29087512
- PRKCB (protein kinase C beta): inferred by curator [TRED]; PMID 17202159
- PRL (prolactin): inferred by curator [TRED]; PMID 17202159
- PRRX1 (paired related homeobox 1): inferred by curator [TRED]; PMID 17202159
- PSG1 (pregnancy specific beta-1-glycoprotein 1): inferred by curator [TRED]; PMID 17202159
- PTGDS (prostaglandin D2 synthase): chromatin immunoprecipitation assay, inferred by curator [GTRD, TRED]; PMID 27924024, 17202159
- PTGIR (prostaglandin I2 receptor): chromatin immunoprecipitation assay, electrophoretic mobility shift assay, inferred by curator [HTRI, TRRUST]; PMID 29087512, 22900683, 19118563
- REL (REL proto-oncogene, NF-kB subunit): chromatin immunoprecipitation assay, inferred by curator [GTRD, TRED]; PMID 27924024, 17202159
- RPTOR (regulatory associated protein of MTOR complex 1): chromatin immunoprecipitation assay, inferred by curator [GTRD, HTRI, TRRUST]; PMID 22900683, 29087512, 27924024, 21060808
- RRM2B (ribonucleotide reductase regulatory TP53 inducible subunit M2B): inferred by curator [TRED, TRRUST]; PMID 17202159, 11978967, 29087512
- RUNX1 (RUNX family transcription factor 1): chromatin immunoprecipitation assay, inferred by curator [GTRD, TRED]; PMID 27924024, 17202159
- SCGB1A1 (secretoglobin family 1A member 1): inferred by curator [TRED]; PMID 17202159
- SDC4 (syndecan 4): inferred by curator [TRRUST]; PMID 19212692, 29087512
- SFTPA1 (surfactant protein A1): inferred by curator [TRED]; PMID 17202159
- SLC38A6 (solute carrier family 38 member 6): chromatin immunoprecipitation assay, inferred by curator [GTRD, TRED]; PMID 27924024, 17202159
- SLC6A2 (solute carrier family 6 member 2): inferred by curator [TRED]; PMID 17202159
- SLPI (secretory leukocyte peptidase inhibitor): inferred by curator [TRED]; PMID 17202159
- SNAI2 (snail family transcriptional repressor 2): inferred by curator [TRRUST]; PMID 29087512, 23836662
- SNAPC1 (small nuclear RNA activating complex polypeptide 1): chromatin immunoprecipitation assay, inferred by curator [GTRD, TRED, TRRUST]; PMID 17202159, 9644240, 29087512, 27924024
- SNAPC4 (small nuclear RNA activating complex polypeptide 4): inferred by curator [TRED]; PMID 17202159
- SOX11 (SRY-box transcription factor 11): inferred by curator [TRED]; PMID 17202159
- SOX2 (SRY-box transcription factor 2): chromatin immunoprecipitation assay, inferred by curator [GTRD, TRED]; PMID 27924024, 17202159
- SP1 (Sp1 transcription factor): chromatin immunoprecipitation assay, inferred by curator [GTRD, ReMap, TRED]; PMID 29126285, 27924024, 17202159
- SPI1 (Spi-1 proto-oncogene): inferred by curator [FANTOM4_via_DoRothEA, TRED]; PMID 17202159, 20211142, 8663022
- SPP1 (secreted phosphoprotein 1): inferred by curator [TRED, TRRUST]; PMID 17202159, 29087512, 11126367
- SPRR2A (small proline rich protein 2A): inferred by curator [TRED]; PMID 17202159
- SPRR3 (small proline rich protein 3): inferred by curator [TRED]; PMID 17202159
- ST6GAL1 (ST6 beta-galactoside alpha-2,6-sialyltransferase 1): chromatin immunoprecipitation assay, inferred by curator [GTRD, TRED, TRRUST]; PMID 17202159, 29087512, 10814704, 27924024
- TFAP2A (transcription factor AP-2 alpha): chromatin immunoprecipitation assay, inferred by curator [GTRD, ORegAnno, PAZAR, TRED]; PMID 17202159, 18971253, 27924024, 26578589
- TFPI2 (tissue factor pathway inhibitor 2): inferred by curator [TRED]; PMID 17202159
- TK1 (thymidine kinase 1): chromatin immunoprecipitation assay, inferred by curator [GTRD, TRRUST]; PMID 15831936, 29087512, 27924024
- TLR4 (toll like receptor 4): inferred by curator [TRED]; PMID 17202159
- TNF (tumor necrosis factor): inferred by curator [TRED]; PMID 17202159
- TOP1 (DNA topoisomerase I): chromatin immunoprecipitation assay, inferred by curator [GTRD, ReMap, TRED]; PMID 29126285, 27924024, 17202159
- TRA (T cell receptor alpha locus): inferred by curator [TRRUST]; PMID 29087512, 11385613
- TSC22D3 (TSC22 domain family member 3): chromatin immunoprecipitation assay, inferred by curator [FANTOM4_via_DoRothEA, GTRD, TRED]; PMID 17202159, 27924024, 15336700, 20211142
- TWIST1 (twist family bHLH transcription factor 1): chromatin immunoprecipitation assay, inferred by curator [GTRD, TRRUST]; PMID 29087512, 27924024, 23836662
- TXNRD1 (thioredoxin reductase 1): chromatin immunoprecipitation assay, inferred by curator [GTRD, TRED, TRRUST]; PMID 17202159, 11375392, 29087512, 27924024
- UGT2B17 (UDP glucuronosyltransferase family 2 member B17): inferred by curator [TRED]; PMID 17202159
- UGT2B7 (UDP glucuronosyltransferase family 2 member B7): chromatin immunoprecipitation assay, electrophoretic mobility shift assay, inferred by curator [GTRD, HTRI, TFactS_via_DoRothea, TRED, TRRUST]; PMID 22761861, 27924024, 10779377, 17202159, 29087512, 22900683
- UROS (uroporphyrinogen III synthase): inferred by curator [TRED]; PMID 17202159
- VCAM1 (vascular cell adhesion molecule 1): electrophoretic mobility shift assay, inferred by curator [HTRI, TRED, TRRUST]; PMID 17202159, 9694713, 29087512, 22900683
- VIP (vasoactive intestinal peptide): inferred by curator [TRED]; PMID 17202159
- VWF (von Willebrand factor): electrophoretic mobility shift assay, inferred by curator [HTRI, TRED, TRRUST]; PMID 9694713, 7507210, 17202159, 29087512, 22900683

Transcription factor: POU2F1 (POU class 2 homeobox 1)
